Organism: Mus musculus
Source: Gene Ontology annotations
Aspect: biological process
Evidence codes: IDA direct assay; IMP mutant phenotype; ISO sequence orthology; ISS sequence or structural similarity

Genes annotated directly (4):
- Cox11 (cytochrome c oxidase assembly protein 11, copper chaperone): acts upstream of or within, IDA PMID:17069463
- Gckr: acts upstream of or within, IMP (negatively regulates glucokinase activity) PMID:10713097 | involved in, ISS; ISO
- Midn (midnolin): acts upstream of or within, ISO PMID:24187134
- Prkn (parkin RBR E3 ubiquitin protein ligase): acts upstream of or within, ISO

GO term: negative regulation of glucokinase activity
Any process that stops, prevents, or reduces the frequency, rate or extent of glucokinase activity, the catalysis of the transfer of a phosphate group, usually from ATP, to a glucose molecule.
Identifier: GO:0033132
Synonyms: down regulation of glucokinase activity; down-regulation of glucokinase activity; downregulation of glucokinase activity
Parent terms: is a negative regulation of kinase activity
